Organism: Homo sapiens
Source: Harmonizome dataset MiRTarBase microRNA Targets
Set type: microRNA
Association: target gene-microRNA associations from low-throughput or high-throughput microRNA targeting studies
Measurement: association by data aggregation

Genes (14):
- RPS3 (ribosomal protein S3)
- UBXN1 (UBX domain protein 1)
- TRIM37 (tripartite motif containing 37)
- RBBP7 (RB binding protein 7, chromatin remodeling factor)
- SERPINE2 (serpin family E member 2)
- DGCR8 (DGCR8 microprocessor complex subunit)
- NFKBIA (NFKB inhibitor alpha)
- PPP2R2B (protein phosphatase 2 regulatory subunit Bbeta)
- CLSTN1 (calsyntenin 1)
- SGSH (N-sulfoglucosamine sulfohydrolase)
- LNPEP (leucyl and cystinyl aminopeptidase)
- TBC1D9B (TBC1 domain family member 9B)
- YWHAE (tyrosine 3-monooxygenase/tryptophan 5-monooxygenase activation protein epsilon)
- FAM47E (family with sequence similarity 47 member E)

Gene list: hsa-miR-30e-3p
Link: http://mirtarbase.mbc.nctu.edu.tw/php/detail.php?mirtid=MIRT006695
